# Hypothyroidism due to deficient transcription factors involved in pituitary development or function ORPHA:226307

Organism: Homo sapiens
Source: Enrichr library Orphanet Augmented 2021
Set type: genes associated with a disease
Resource: http://www.orphadata.org/

Genes (105):
AMH, ANKRD61, AUNIP, BEND3, BLM, BRCA1, BRCA2, BRIP1, BUB1, BUB1B, C5orf34, CBX2, CCDC138, CCDC77, CCNE2, CCNJ, CDC25A, CDC25C, CDC7, CHEK1, CHEK2, CHRNA3, CHRNA5, CIP2A, CLSPN,
DBF4B, DDIAS, DNA2, E2F3, E2F5, EME1, ERCC6L, EXO1, EZH2, FANCA, FANCB, FANCD2, FANCI, FBXO5, FIRRM, FOXD4, FOXD4L1, FOXD4L5, GINS1, GNG13, HASPIN, HESX1, HNRNPA1P16, HROB, KIF14,
KIF18A, KNTC1, LHX3, LHX4, LIN9, LMNB1, MCM10, MED1, MSH6, MTBP, MTFR2, NCAPD3, NEIL3, NEMP1, NUSAP1, ORC1, OTP, PARPBP, PAXIP1, PHF6, PLK4, POLE2, POU1F1, PPAT, PRDM12,
PROP1, PSMC3IP, QSOX2, RAD18, RAD51AP1, RAD54L, RFC3, RFC4, RUMY1, RUMY2, RUMY3, RUMY4, SASS6, SCML2, SUV39H2, TDG, TERT, TEX19, TICRR, TIMELESS, TIPIN, TTK, VN1R42P, VSX2, WDR62,
XRCC2, ZIC2, ZNF280C, ZNF705EP, ZNF887P
